Pathway: Intracellular Signalling Through Adenosine Receptor A2a and Adenosine
Species: Rattus norvegicus
Database: SMPDB, Enrichment Map gene sets
Identifier: SMP0000320
Note: members projected from human orthologs

Genes (34):
Adora2a Akt1 Arhgef7 Atf2 Bad Braf Chuk Creb1 Elk1 Gnb1 Gngt1 Hras Ikbkb Jun Map2k2 Map2k6 Map2k7 Map3k1 Map3k4 Mapk1 Mapk11 Mapk8 Nfkb1 Nfkb2 Nfkbia
Pak1 Pard6a Pdpk1 Prkacb Prkcz Rap1a Rapgef2 Rapgef3 Rps6ka1
